UGGT2
Homo sapiens, miEAA, miRTarBase mature

microRNAs (18):
hsa-miR-1-3p hsa-miR-1247-3p hsa-miR-1976 hsa-miR-218-5p hsa-miR-3155a hsa-miR-3155b hsa-miR-4279 hsa-miR-4722-3p hsa-miR-484 hsa-miR-5571-5p hsa-miR-6715b-3p hsa-miR-6727-3p hsa-miR-6747-3p hsa-miR-6752-3p hsa-miR-6778-3p hsa-miR-6791-3p hsa-miR-6829-3p hsa-miR-6836-3p
